# thrombospondin receptor activity

Organism: Macaca mulatta
Source: Gene Ontology annotations
Aspect: molecular function
Evidence codes: IBA biological aspect of ancestor; IEA electronic annotation

Combining with thrombospondin and transmitting the signal to initiate a change in cell activity.

Genes annotated directly (4):
- CD36 (CD36 molecule): enables, IEA
- CD47 (CD47 molecule): enables, IEA; IBA
- F2 (coagulation factor II, thrombin): enables, IEA
- SDC4 (syndecan 4): enables, IBA; IEA

Identifier: GO:0070053
Parent terms: is a signaling receptor activity
